# lactogen

Organism: Homo sapiens
Source: Harmonizome dataset GeneRIF Biological Term Annotations
Set type: biological term
Association: gene-biological term associations from literature-supported statements describing functions of genes
Measurement: association by literature curation

Genes (9):
- CGA (glycoprotein hormones, alpha polypeptide)
- CSH1 (chorionic somatomammotropin hormone 1)
- CYP2E1 (cytochrome P450 family 2 subfamily E member 1)
- GH1 (growth hormone 1)
- CSH2 (chorionic somatomammotropin hormone 2)
- PRL (prolactin)
- HSPE1 (heat shock protein family E (Hsp10) member 1)
- PRLR (prolactin receptor)
- STAB1 (stabilin 1)
